Gene set: generating
Species: Homo sapiens
Database: Harmonizome dataset GeneRIF Biological Term Annotations
Set type: biological term
Association: gene-biological term associations from literature-supported statements describing functions of genes
Measurement: association by literature curation

Genes (157):
DES, ATRX, LOXL2, PANK2, MAPK1, HPSE, PECAM1, FOXM1, PRLR, AMELX, DEK, SLC4A4, KCNE2, PI4K2A, CD28, CAV3, NPM1, GH1, VEGFC, LAMB3, ASAH1, SPIN1, PIN1, CFTR, PTGS1,
MASP2, MKI67, VNN1, RAC2, HSD11B1, VEGFD, SLC25A31, F2, MMP1, VRK1, NAT1, SCNN1A, CYP27B1, RAN, BACE1, NT5E, DAXX, PRPH, VRK2, SIGLEC7, TGS1, PLA2G4C, TGFB3, NRAS, FECH,
HIF1A, CD80, SPP1, H2AX, CTSK, F2RL3, PIK3CG, SLC28A3, GSAP, HBB, TF, CCND1, HMX1, GOLGA5, CDKN2A, CPA6, OSM, LNPEP, DFFB, FOLR1, MMP9, DGKZ, SLC1A2, APEX1, PIK3R1,
CYBB, CYBA, APC, OSMR, SLC9A1, TGFB1, LRRK2, HLA-E, REL, MMP25, CXCL10, MCM3AP, TPP2, PROCR, VEGFA, TNFRSF9, NFKB1, ITPR3, DIAPH1, OTC, TRPV6, ACER1, CDH1, IL6, RRAS,
CBR1, LCP1, LHB, CHP1, ADAMTS4, PMEL, KNL1, APP, RAB10, NOX4, IL2RB, EIF2AK2, CASP3, ACOT7, MATN3, CYGB, FOXC1, USB1, HLA-A, NFE2L2, RUBCN, ABCA1, SP1, ATP2A2, FURIN,
CAT, ITPR1, MMP2, SNCA, PSMB11, MARK3, STS, PRDX3, NOX3, OCIAD1, LEP, VIM, ELANE, DHPS, ALDH7A1, MYH7, XDH, CTSG, PTGS2, MAPK14, FGF23, INS, EIF2AK3, DKK3, CASP1,
SMPD1, HDLC3, ENAM, FGF2, PRL, C5, DPP4
